hypomyelinating leukodystrophy 24
Homo sapiens, Rat Genome Database disease ontology annotations

A hypomyelinating leukodystrophy characterized by global developmental delay and neurologic deterioration that has material basis in heterozygous mutation in the ATP11A gene on chromosome 13q34.

Identifier: DOID:0070406
Synonyms: HLD24
Parent terms: is a autosomal dominant disease; is a hypomyelinating leukodystrophy
Evidence codes: IAGP association of genotype and phenotype

Genes annotated directly (1):
- ATP11A (ATPase phospholipid transporting 11A): IAGP from ClinVar; IAGP from OMIM; IAGP from ClinVar PMID:25741868
